Organism: Homo sapiens
Source: DisGeNET, curated associations
Class: Disease or Syndrome

Associated genes (4):
- PTPN22 (protein tyrosine phosphatase non-receptor type 22): score 0.32; ORPHANET; 1 papers
- FAS (Fas cell surface death receptor): score 0.31; ORPHANET; 1 papers
- IFNA2 (interferon alpha 2): score 0.30; CTD; 4 papers
- CYP2R1 (cytochrome P450 family 2 subfamily R member 1): score 0.30; GENOMICS_ENGLAND; 1 papers

Disease: Uveomeningoencephalitic Syndrome
UMLS: C0042170
